# negative regulation of synaptic plasticity (GO:0031914)

Organism: Mus musculus
Source: miEAA, GO Annotations indirect mature

microRNAs (19):
mmu-miR-362-5p, mmu-miR-5130, mmu-miR-758-3p, mmu-miR-466i-5p, mmu-miR-129-5p, mmu-miR-9-5p, mmu-miR-1897-5p, mmu-miR-28c, mmu-miR-425-5p, mmu-miR-466l-5p, mmu-miR-30e-5p, mmu-miR-674-5p, mmu-miR-466k, mmu-miR-466n-5p, mmu-miR-466d-5p, mmu-miR-421-3p, mmu-miR-28b, mmu-miR-3057-5p, mmu-miR-3473d
